# Bloom syndrome

Organism: Homo sapiens
Source: DISEASES (Jensen lab), knowledge channel; confidence from 1 to 5

A syndrome characterized by sun sensitivity, short stature, predisposition to the development of cancer and genomic instability.

Genes annotated directly (1):
- BLM (BLM RecQ like helicase): confidence 5, MedlinePlus

Identifier: DOID:2717
Synonyms: BLM; BLM-RELATED CONDITION; Bloom's syndrome; Bloom-Torre-Machacek syndrome; BLS; BS
Parent terms: is a autosomal recessive disease; is a DNA Repair-Deficiency Disorders; is a Microcephaly, Growth Restriction, and Increased Sister Chromatid Exchange
